Phenotype: Dilatation of the ductus arteriosus
Species: Homo sapiens
Database: Human Phenotype Ontology gene annotations
Description: Ductus arteriosus aneurysm (DAA) is a saccular dilatation of the ductus arteriosus. DAA can be either congenital or acquired (e.g. as a complication of surgical closure of a patent ductus arteriosus). Although the majority of patients with congenital DAA are asymptomatic and have a benign course, severe complications, such as rupture or thromboembolism, can occur. DAA is likely to emerge in the third trimester from the aortic junction of the DA, extending towards its pulmonary end.
Identifier: HP:0030745
Synonyms: Aneurysm of the ductus arteriosus
Parent terms: is a Vascular dilatation; is a Congenital malformation of the great arteries

Genes in whose patients this phenotype was looked for and not seen (2):
- TGFBR1 (transforming growth factor beta receptor 1): Loeys-Dietz syndrome 1 (OMIM:609192, 0/3)
- TGFBR2 (transforming growth factor beta receptor 2): Loeys-Dietz syndrome 2 (OMIM:610168, 0/1)
